# GW782912X

Organism: Homo sapiens
Source: Probes & Drugs

Targets (4):
- AKT1 (AKT serine/threonine kinase 1): inhibitor; biochemical pActivity 6.24
- AKT2 (AKT serine/threonine kinase 2): inhibitor; biochemical pActivity 6.23
- MAPK14 (mitogen-activated protein kinase 14): inhibitor; biochemical pActivity 5.89
- PRKAG2 (protein kinase AMP-activated non-catalytic subunit gamma 2): inhibitor; biochemical pActivity 5.91
